Organism: Homo sapiens
Source: Harmonizome dataset DisGeNET Gene-Phenotype Associations
Set type: phenotype
Association: gene-phenotype associations curated from genetic association studies
Measurement: genetic association by data aggregation from genome-wide association and other genetic association studies

Genes (7):
DYSF, MYH7, IBA57, FBXO38, ADSS1, LDB3, CRYAB

Set: Decreased Achilles Reflex
Link: https://www.disgenet.org/browser/0/1/0/C1837323
